Phenotype: Motor conduction block
Species: Homo sapiens
Database: Human Phenotype Ontology gene annotations
Description: Blockade of impulses at a focal site along the course of a motor axon.
Identifier: HP:0012078
Parent terms: is a Decreased nerve conduction velocity; is a Abnormal motor nerve conduction velocity

Genes with this phenotype in their diseases (2):
- HK1 (hexokinase 1): Charcot-Marie-Tooth disease type 4G (ORPHA:99953, very frequent)
- GDAP1 (ganglioside induced differentiation associated protein 1): Charcot-Marie-Tooth disease type 4A (ORPHA:99948, occasional)
